Organism: Rattus norvegicus
Source: Gene Ontology annotations
Aspect: cellular component
Evidence codes: IBA biological aspect of ancestor; ISO sequence orthology; ISS sequence or structural similarity

Genes annotated directly (1):
- Babam2 (BRISC and BRCA1 A complex member 2): part of, ISS; IBA; ISO

Genes annotated directly: part of, ISO (5):
- Brca1 (BRCA1, DNA repair associated)
- Brcc3 (BRCA1/BRCA2-containing complex subunit 3)
- Bard1 (BRCA1 associated RING domain 1)
- Rad51 (RAD51 recombinase)
- Brca2 (BRCA2, DNA repair associated)

Further genes annotated to more specific terms (41):
Anapc1, Anapc10, Anapc11, Anapc13, Anapc15, Anapc16, Anapc2, Anapc4, Anapc5, Anapc7, Bcor, Bmi1, Cbx2, Cbx4, Cbx6, Cbx7, Cbx8, Cdc16, Cdc20, Cdc23, Cdc26, Cdc27, Fzr1, LOC103692755, LOC134479587,
Mad2l2, Npb, Pcgf1, Pcgf2, Pcgf3, Pcgf5, Pcgf6, Phc1, Phc2, Phc3, Ring1, Rnf2, Samd11, Samd7, Ube2c, Ube2s

GO term: nuclear ubiquitin ligase complex
A ubiquitin ligase complex found in the nucleus.
Identifier: GO:0000152
Parent terms: is a ubiquitin ligase complex; is a nuclear protein-containing complex
Child terms with annotated genes: anaphase-promoting complex (20); BRCA1-BARD1 complex (2); PRC1 complex (20); BCOR complex (1)
